GO term: DNA replication termination region
Species: Saccharomyces cerevisiae S288C
Database: Gene Ontology annotations
Description: A chromosomal region that contains fork pausing elements influencing the progression and merging of DNA replication forks.
Identifier: GO:0097047
Synonyms: TER
Parent terms: is a cellular anatomical structure; part of chromosome
Aspect: cellular component
Evidence codes: IDA direct assay

Genes annotated directly (1):
- TOP2 (DNA topoisomerase 2): located in, IDA PMID:20797631
